Disease: Orofaciodigital syndrome type 9
Species: Homo sapiens
Database: Orphanet rare diseases and associated genes
Description: A rare developmental disorder of the ciliopathy group characterized by highly arched palate with bifid and lobulated tongue, lingual hamartoma, multiple frenula, bilateral supernumerary lower canines, hypertelorism, telecanthus, strabismus, broad and/or bifid nasal tip, short stature, bifid hallux, poly- and syndactyly, mild intellectual disability and specific retinal abnormalities mostly retinal coloboma. Brain structural anomalies may also be observed.
Identifier: ORPHA:141007
Parent terms: is a Orofaciodigital syndrome; is a Rare disorder with progressive generalized retinal disorder as a major feature

Associated genes (1):
- TBC1D32 (TBC1 domain family member 32): disease-causing germline mutation(s) (loss of function), PMID:32060556
